# bilirubin metabolic disorder

Organism: Mus musculus
Source: Alliance of Genome Resources disease annotations
Evidence codes: IEA electronic annotation

An inherited metabolic disorder that involves elevated levels of bilirubin resulting from disruption of bilirubin metabolism.

Associated genes (26):
- Abcc2 (ATP-binding cassette, sub-family C member 2): implicated via orthology, IEA based on ABCC2 (Hsa), Abcc2 (Rno) | marker via orthology, IEA based on Abcc2 (Rno)
- Abcc3 (ATP-binding cassette, sub-family C member 3): marker via orthology, IEA based on Abcc3 (Rno)
- Adipoq (adiponectin, C1Q and collagen domain containing): marker via orthology, IEA based on ADIPOQ (Hsa)
- Alas2 (aminolevulinic acid synthase 2, erythroid): marker via orthology, IEA based on Alas2 (Rno)
- Bcl2 (B cell leukemia/lymphoma 2): marker via orthology, IEA based on Bcl2 (Rno)
- Blvra (biliverdin reductase A): implicated via orthology, IEA based on BLVRA (Hsa)
- Calb1 (calbindin 1): marker via orthology, IEA based on Calb1 (Rno)
- Ccl25 (C-C motif chemokine ligand 25): marker via orthology, IEA based on Ccl25 (Rno)
- Cyp1a1 (cytochrome P450, family 1, subfamily a, polypeptide 1): marker via orthology, IEA based on Cyp1a1 (Rno)
- Cyp1a2 (cytochrome P450, family 1, subfamily a, polypeptide 2): marker via orthology, IEA based on Cyp1a2 (Rno)
- F7 (coagulation factor VII): marker via orthology, IEA based on F7 (Rno)
- G6pd2 (glucose-6-phosphate dehydrogenase 2): implicated via orthology, IEA based on G6PD (Hsa)
- G6pdx (glucose-6-phosphate dehydrogenase X-linked): implicated via orthology, IEA based on G6PD (Hsa)
- Hbb-b1 (hemoglobin, beta adult major chain): implicated via orthology, IEA based on HBB (Hsa)
- Hbb-b2 (hemoglobin, beta adult minor chain): implicated via orthology, IEA based on HBB (Hsa)
- Hbb-bh2 (hemoglobin beta, bh2): implicated via orthology, IEA based on HBB (Hsa)
- Hbb-bs (hemoglobin, beta adult s chain): implicated via orthology, IEA based on HBB (Hsa)
- Hbb-bt (hemoglobin, beta adult t chain): implicated via orthology, IEA based on HBB (Hsa)
- Hgf (hepatocyte growth factor): implicated via orthology, IEA based on HGF (Hsa)
- Hmbs (hydroxymethylbilane synthase): marker via orthology, IEA based on Hmbs (Rno)
- Hmox1 (heme oxygenase 1): implicated via orthology, IEA based on Hmox1 (Rno)
- Icam1 (intercellular adhesion molecule 1): marker via orthology, IEA based on Icam1 (Rno)
- Rbp4 (retinol binding protein 4, plasma): marker via orthology, IEA based on RBP4 (Hsa)
- Slco1b2 (solute carrier organic anion transporter family, member 1b2): implicated via orthology, IEA based on SLCO1B1 (Hsa), SLCO1B3 (Hsa), Slco1b2 (Rno)
- Sod2 (superoxide dismutase 2, mitochondrial): implicated via orthology, IEA based on SOD2 (Hsa)
- Ugt1a1 (UDP glucuronosyltransferase 1 family, polypeptide A1): implicated via orthology, IEA based on UGT1A1 (Hsa), Ugt1a1 (Rno); IEA based on UGT1A1 (Hsa)

Further genes annotated to more specific terms (33):
Add2 Adm Alb Ank1 Ccl2 Cd14 Cfh Cfhr4 Epb42 Gpt Hmgb1 Irf5 Klf1 Lbp Pcna Rdx Slc4a1 Slc4a10 Slc4a11 Slc4a2 Slc4a3 Slc4a4 Slc4a5 Slc4a7 Slc4a8
Slc4a9 Slco1a1 Slco1a4 Spta1 Sptb Ucp2 Ugt1a2 Vps33b

Identifier: DOID:2741
Synonyms: bilirubinemia; bilirubinemias; hyperbilirubinaemia; hyperbilirubinemia; hyperbilirubinemias
Parent terms: is a inherited metabolic disorder; is a Pathologic Processes
Child terms with annotated genes: Gilbert syndrome (1); Crigler-Najjar syndrome (2); Neonatal Hyperbilirubinemia (8); Jaundice (29); Hereditary Hyperbilirubinemia (7)
